Organism: Homo sapiens
Source: Harmonizome dataset CCLE Cell Line Gene CNV Profiles
Set type: cell line
Association: gene-cell line associations by copy number variation of gene across cell lines
Measurement: copy number variation by microarray

High copy number (838):
DCLK2, FLJ12825, MIR3198-2, ATF7, SOS1, MEIS1-AS3, HOXC6, FANCL, HNRNPA1, HOXC4, ACTR2, PCBP2, ATP5MC2, SP1, AFTPH, NPFF, VCX, LOC400958, LGALSL, PRR13, CALCOCO1, HOXC5, LOC100240735, CCT4, VCX2,
CEP68, HOTAIR, MIR4778, LOC375196, RAB1A, LOC100240734, SMUG1, LINC00309, TMEM50A, SP7, HOXC8, CBX5, HOXC9, AMHR2, VRK2, LOC339807, SERTAD2, MIR651, LOC100652999, MIR196A2, MIR148B, LINC02381, TARBP2, HOXC13-AS, MIR4434,
HOXC12, HOXC13, RNU6-33P, HOXC10, RNU6-34P, SLC1A4, HOXC11, MIR615, DBIL5P2, MAP3K12, ARHGEF33, VCX3B, BCL11A, FAM161A, NFE2, AAAS, TBC1D16, MSL3, HCCS, AMELX, FAM9A, FAM9B, LOC100288814, CLCN4, OR6Q1,
OR10W1, OR1S1, OR1S2, OR10Q1, OR9Q2, OR5B17, OR5B12, OR5B3, OR5B2, GLYATL2, OR5B21, CNTF, GLYAT, LPXN, ZFP91-CNTF, ZFP91, OR5M10, CCM2, ATP13A4, MID1, B3GNT2, MIR5192, COMMD1, TMEM17, LOC100132215,
OTX1, EHBP1, GLIPR1L2, GLIPR1L1, CAPS2, KRR1, GLIPR1, KCNC2, OFD1, GEMIN8, TCEANC, TRAPPC2, GS1-600G8.3, LINC01203, GPM6B, RAB9A, EGFL6, ATXN3L, ATXN7L3B, OR5M1, RNF103-CHMP3, RMND5A, PSMG3, PSMG3-AS1, TFAMP1,
OR4C11, MRM2, OR9Q1, OR9I1, NUDT1, OR5M11, SNX8, CHST12, ELFN1, EIF3B, MIR4655, OR8H1, OR5T1, MAD1L1, AMZ1, TTYH3, MIR4648, BRAT1, LFNG, SPRED2, COPZ1, LINC00937, PNPLA4, SANBR, VPS54,
WDPCP, DEMA1, LOC339803, PEX13, UGP2, MDH1, LINC01122, MIR4432, ANOS1, GPR143, SHROOM2, TBL1X, EMB, MIR1207, MIR1208, OR5AP2, CARD11, CNOT12, APLNR, SSRP1, PRG2, P2RX3, PRG3, OR5M8, OR8J1,
OR8K3, OR5M9, OR5M3, OR8K1, SLC43A3, OR8U1, OR8U3, OR9G1, OR5AR1, OR9G9, BTBD18, SELENOH, LOC100507377, PRPS2, TLR8-AS1, TLR8, TLR7, TMSB4X, FAM9C, PPP4R3B, PNPT1, PELI1, GNA12, MICALL2, INTS1,
TMEM184A, MAFK, OR4C6, FAM47B, CCDC85A, EFEMP1, MIR216A, MIR217, OR5T3, MSRB3, FANCB, AHSA2P, AP1S2, MOSPD2, ZRSR2, LEMD3, XPO1, CLTRN, INE2, GLRA2, PUS10, CA5B, MIR1206, GRPR, PARP8,
LINC00612, A2M-AS1, A2M, KLRG1, RIMKLB, PHC1, M6PR, LRRC55, DHX57, MORN2, GEMIN6, MED19, UBE2L6, TMX2, CLP1, YPEL4, MIR130A, SERPING1, SLC43A1, TIMM10, SMTNL1, ZDHHC5, RTN4RL2, OR5AK2, ZFAND2A,
UNCX, OR4C46, OR4S2, OR4A5, CLEC3A, OR9G4, VAT1L, MIR216B, CTNND1, MEIS1, STS, OR4P4, CLEC6A, LOC285000, PCAT18, AQP4-AS1, AQP4, PAPOLG, OR4A15, FAM20C, MIR339, FOXL3-OT1, LOC442497, FLJ44511, PDGFA,
SS18, PSMA8, KCTD1, DNAAF5, PRKAR1B, SUN1, ADAP1, GET4, OR4C15, OR4C16, TMEM47, TMBIM4, IQCE, REL-DT, REL, VEGFD, ASB9, USP34, ACE2, SNORA70B, BMX, REPS2, PIGA, ASB11, MIR1205,
OR5AK4P, POU3F3, LINC01114, LINC01102, LOC100287010, A2ML1, AICDA, MFAP5, CLEC4D, CLEC4E, TMX2-CTNND1, CDH2, TRHDE-AS1, OR4A16, MRPS9, CACNA1G, LINC00869, ZNF521, OR5L2, OR5D18, OR5D13, OR5L1, OR5D14, CYP2W1, COX19,
TAF4B, TSLIG2, CHST9, SH2B1, LOC100289092, ATP2A1, OR8U8, H2BC18, GPER1, GPR146, TMEM100, CEP120, CSNK1G3, OR5T2, OR5J2, RXYLT1, AVPR1A, CA5BP1, INHBC, ARHGAP6, WWC3, RBBP7, MMD, PANTR1, TRIM51HP,
TRIM48, MIR1204, CHLSN, PVT1, FHL2, APRG1, STXBP4, HLF, TXLNG, ARHGAP9, INHBE, GLI1, MIR4768, MARS1, DDIT3, SPRN, ZNF608, GPR45, TGFBRAP1, GOLGA4, OR5D16, CTPS2, S100G, MIR548AX, OR8K5,
OR8J3, OR8H3, NHS, DCTN2, MBD6, ATP23, LOC100506844, LLPH, OR5AS1, OR5F1, OR7E5P, SRGAP1, TRHDE, TOP6BL, RCE1, LRFN4, OR10AG1, TRIM51, OR5I1, OR5W2, EPM2AIP1, DCLK3, TRANK1, LRRFIP2, MLH1,
VILL, MIR26A1, SYAP1, OR8I2, OR8H2, SYT12, PLCD1, DLEC1, OXSR1, ACAA1, MYD88, SLC22A14, SLC22A13, LRBA, STAC, RPSAP52, HMGA2, MYC, PIR-FIGF, PIR, CTDSP2, MIR26A2, KIF5A, DNAH6, SUCLG1,
FUNDC2P2, TRABD2A, C11orf86, DPY19L2, ITGA9, AVIL, TSFM, RHOD, CYP27B1, METTL1, EEF1AKMT3, PIP4K2C, SCN10A, ACVR2B, ACVR2B-AS1, SCN5A, EXOG, XYLB, TMSB10, FRMPD4, PC, LOC90784, YY2, CBLL2, KDM3A,
CHMP3, DDX53, MIR4779, MRPL35, SNORD94, PTCD3, SYCE1, SPRNP1, MOBP, POLR1A, RNF103, DTX3, SLC26A10P, B4GALNT1, ARHGEF25, OS9, CDK4, AGAP2-AS1, AGAP2, TSPAN31, MARCHF9, SCN11A, SCART1, FAM86C2P, KCMF1,
CYP2E1, SLC25A21-AS1, PHEX-AS1, RPSA, SNORA62, SNORA6, SLC25A38, TTC21A, XIRP1, GORASP1, CCR8, CX3CR1, WDR48, IMMT, PTCHD1, SCARNA23, CSRNP1, TGOLN2, KLHL34, SMPX, ELMOD3, CAPG, SH2D6, VAMP8, ST3GAL5,
NUDT8, MBTPS2, MTG1, CNKSR2, PHEX, PCYT1B, POLA1, REEP1, ARX, RETSAT, LOC284950, ATOH8, SSH3, GNLY, SFTPB, ANKRD13D, VAMP5, GRK2, C2orf68, RNF181, TMEM150A, USP39, MAT2A, GGCX, LOC100630918,
MIR548AE2, MYRIP, TBX10, FOXA1, ACY3, ALDH3B2, SMS, PRDX4, PDK3, SUPT20HL1, ZFX-AS1, EIF2S3, TCF7L1, MIPOL1, CARNS1, PPP1CA, TBC1D10C, POLD4, KDM2A, NRXN1, PLCD3, ACOT9, KLHL15, ZFX, CXorf58,
SUPT20HL2, MIR548AJ2, MIS18BP1, DOC2GP, SNORD127, FKBP3, GPR152, CORO1B, RPS6KB2, PTPRCAP, PRPF39, FANCM, CLCF1, RAD9A, LOC100130987, KLHL28, MEP1B, APOO, ZNF682, DORIP1, MIR302F, GSTP1, NDUFV1, PITPNM1, AIP,
CABP2, CDK2AP2, TOGARAM1, ESCO1, CABP4, TMEM134, RNF138, TBC1D15, MRS2P2, RAB21, TPH2, EGLN3, ZNF90, RNF125, MCEE, MIR320C1, RPL10L, LOC729950, BEND2, EIF1AX, SCARNA9L, RPS6KA3, RAI2, SCML1, SAT1,
FSCB, MMRN1, GREB1L, SNORA70G, RAP1B, SNRPD1, ZNF486, MIR1270, TTR, TRAPPC8, SLC25A52, DSG2, LOC100652770, B4GALT6, LINC00663, SPPL2C, ABHD3, DSG1, LOC729609, MIR23C, MAP7D2, BCLAF3, DSC1, POU4F2, DTD2,
GPR33, LOC100507250, MAPT-IT1, MAPT-AS1, ZNF826P, DSC2, MIR133A1, MIR1-2, SCML2, CDKL5, RS1, SH3KBP1, DSG3, LSM6, LINC01095, SLC10A7, HRH4, HEATR5A, CTDSPL, ZNF737, FRMD6-AS1, MIR548Y, ZXDB, DSG4, DSC3,
ZNF253, ZNF506, ZNF93, MIR1279, CPSF6, STH, ZNF827, LYZ, YEATS4, REREP3, ZNF728, PDHA1, KCNMB4, ABHD12B, PYGL, TMX1, LINC00640, IMPACT, TTC29, MIR548T, NUP107, OR4N4, SLC25A21, ZXDA, C4orf51,
MMAA, UQCRBP1, CRHR1, HSPB7, EDNRA, ADGRG2, PHKA2, PHKA2-AS1, MAP3K15, ARHGAP5-AS1, OR4N3P, OR4M2, PPEF1, LRIG3, MIR320C2, MIR4799, MIB1, FRMD6-AS2, FRMD6, SRSF7, SLCO4C1, SLCO6A1, MROH8, CABYR, LINC00648,
ABCE1, ANAPC10, FAM131C, CLCNKB, DMAC2L, CDKL1, MAP4K5, ATL1, SAV1, GIN1, PPIP5K2, CLCNKA, UBQLN2, ARHGAP5, NIN, BEST3, MIR3913-2, CCT2, MIR3913-1, LRRC10, CNOT2, TMEM184C, AKAP6, FRS2, NPAS3,
ZNF714, NUBPL, TRIM9, NUDT12, SLC35E3, ZNF626, ZNF98, OTUD4, ZNF729, OSBPL1A, L2HGDH, FAAH2, SMAD1, GOLGA2P9, ZNF99, ARHGAP10, PAM, SRC, RAB3IP, ZNF85, ZNF430, ZNF724, LOC100287792, POLE2, MIR4741,
MACIR, MDGA2, LINC01588, LRR1, RPS29, LINC01599, VCPKMT, SOS2, ARF6, CABLES1, SPIN3, CTAGE1, ZNF492, ZNF91, RPN2, MANBAL, GHRH, LINC00489, ZNF431, VSTM2L, PRMT9, HHIP-AS1, ZNF676, ITIH6, VCF2,
RBBP8, PAGE5, MTRNR2L10, USP51, FOXR2, PAGE3, RAB9BP1, ZNF100, LOC641367, ZNF43, NNAT, BLCAP, DNAAF2, MGAT2, RPL36AL, RRAGB, HHIP, ZNF726, ZNF429, GATA6, ZNF208, LINC00664, ZNF708, ZNF738, ZNF493,
KLHDC1, TTI1, CENPQ, FGD1, CTNNBL1, ZNF675, ZNF681, SNORA11, MAGED2, PAGE2B, MAGEH1, MIR4536-1, USP38, MDM2, KIAA1755, NEMF, KLHDC2, RPRD1B, BPI, CPM, GTPBP6, PLCXD1, SPIN2B, SLC35D4, RIOK3,
MAPT, INPP4B, PTCHD1-AS, GNL3L, TGM2, LBP, RPSA2, TRO, PFKFB1, ALAS2, LRFN5, KLF8, LINC00685

Low copy number (582):
LINC00652, SCP2D1-AS1, LOC284788, DTD1, ZIC3, RIN2, LOC100130264, PRNP, LCT, SLC24A3, MIR3156-3, LOC100270804, PRNT, PAX1, SCP2D1, LOC339593, PRND, JAG1, SPTLC3, FARP1, MIR3682, ANKRD20A11P, SLX4IP, LIPI, RGS18,
NCAM2, PRORSD1P, CLHC1, CCDC88A, RPS27A, ZIC1, ZIC4, GPR75, RPL23AP32, CCDC144BP, ADAMTS9, PTPRJ, HSPA13, ABCC13, RBM11, FAM106A, BTG3, C21orf91-OT1, LINC03147, LINC01549, TMPRSS15, C21orf91, CXADR, HNRNPLL, HTRA1,
RGS21, PCDHA10, ERLEC1, DYNC1I1, TRIM64B, MTIF2, ASB3, CHAC2, CYP1B1, MIR125B2, USP25, MIRLET7C, CETP, MIR99A, MIR99AHG, SAMSN1-AS1, LOC388813, CTSE, PCDHA8, PCDHA9, PCDHA2, PCDHA7, PCDHA5, PCDHA6, PCDHA1,
PCDHA3, PCDHA4, POTED, GPR75-ASB3, PSME4, FAM110B, DIAPH3, NRIP1, SAMSN1, THUMPD2, TMEM178A, CDKL4, TRPC6, CHODL, LINC00879, USP32P2, LAMC3, ATL2, FGF12, MIR548AA1, MIR548D1, IGSF11-AS1, SEL1L2, NDUFAF5, ESF1,
HTR1E, ISM1-AS1, DHFR2, NSUN3, TASP1, STX19, RTN4, GALM, IGSF11, TNC, ISM1, RMDN2, LGALS9C, COL13A1, MIR548AA2, MIR548D2, PROS1, LOC728730, MAP4K3, ARL13B, XRN2, NKX2-4, NKX2-2, SPTBN1, GYG2,
FAM157A, SMIM26, SEC23B, POLR3F, RBBP9, MIR3192, ZNF14, SNRPB2, OTOR, LINC01432, SHROOM4, DNAJA2, BTBD3, ZNF133, PET117, KAT14, LINC00851, DZANK1, NETO2, LOC100506393, KIZ, FLRT3, MARCHF11, HDIP1, MYLK3,
ORC6, VPS35, NAA20, OVOL2, MGME1, KRT16P2, PHKB, SNORD17, SNX5, INSM1, EML6, GPT2, CRNKL1, ATG10, DSTN, BFSP1, HAO1, TMX4, SNAP25, LAMP5, ANKEF1, ANKRD26P1, PCSK2, RRBP1, BANF2,
RALGAPA2, MKKS, ITFG1, TRG-AS1, SHCBP1, IRF8, LINC01002, AQP7P3, LOC642929, RNA5SP411, KIF16B, EPHA6, LINC02167, MIP, SPRYD4, GLS2, LOC100130700, CNPY2, IL23A, PAN2, STAT2, APOF, UBE2MP1, VPS13B, CYP1B1-AS1,
SNAP25-AS1, LOC283914, PRIM1, ALOX15P1, MIR4520-2, MIR4520-1, C17orf100, SNORD59B, ATP5F1B, PTGES3, NACA, BAZ2A, SNORD59A, TIMELESS, RBMS2, SLC13A5, CFAP61, EVPLL, LOC146481, PA2G4, RAB5B, SUOX, ZC3H10, RPL41, ESYT1,
OR2T29, MYL6B, RNF41, MYL6, CS, COQ10A, SLC39A5, NABP2, PMEL, CDK2, DGKA, PYM1, PAK5, LRRC37A4P, MMP19, GSTTP2, KIAA0753, TXNDC17, MED31, LINC01341, TAC3, RPS26, ERBB3, IKZF4, SMARCC2,
ANKRD52, HSD17B6, KRT17P5, CCSER1, DNAJC14, TMEM198B, ORMDL2, GDF11, SARNP, CD63, RDH5, BLOC1S1, ITGA7, TMT1B, BLOC1S1-RDH5, OR4F17, MIR3916, VN1R5, MIEF2, SMCR8, AHCTF1, LLGL1, ALKBH5, FLII, CIMIP6,
MTRNR2L1, XAF1, ZNF669, LINC02897, LINC00960, FRG2C, NEMP1, NAB2, MYO1A, STAT6, SHMT2, MIR1228, COXFA4L2, STAC3, LRP1, NXPH4, R3HDM2, ACKR5, ZBTB39, PLD6, TSPYL6, RANGRF, ARHGEF15, SLC25A35, COPS3,
MIR1324, OR2B11, GCSAML-AS1, OR2C3, OR2W5, ZNF496, OR6C65, OR6C75, OR6C76, OR6C2, OR2AP1, OR6C70, OR6C68, OR6C4, SCCPDH, SHMT1, ZNF695, TOP3A, ANKRD30BP2, OR2M1P, OR2T8, OR2L8, OR2W3, OR2AK2, CNTN6,
OR2M5, PLCB4, MIR195, MIR497, BCL6B, SLC16A11, SLC16A13, RNASEK-C17orf49, LOC100506713, ALOX12, CLEC10A, BACC1, MIR497HG, RNASEK, FBXO39, FAM27E5, ASGR2, ZNF124, ZNF670, PLSCR3, MIR324, ACADVL, SLC2A4, ELP5, DVL2,
PHF23, CLDN7, GABARAP, CTDNEP1, ASGR1, YBX2, EIF5AL1, VAMP2, MIR4521, BORCS6, RDH16, ALOX12P2, SDR9C7, NLGN2, TMEM256-PLSCR3, TMEM107, TMEM256, FLCN, OR6F1, OR13G1, CNTROB, NLRP3, GCSAML, OR2G2, OR2G3,
OR9K2, MED9, RASD1, OR6C3, SNTN, LOC255654, FLJ36000, TNFSF13, TNFSF12, TNFSF12-TNFSF13, TRAPPC1, OR11L1, OR14A16, OR2L2, KCNAB3, CHD3, LOC284023, SCARNA21, POLR2A, SLC35G6, TNK1, NEURL4, GPS2, ACAP1, EIF5A,
ZNF670-ZNF695, DLG4, PSMD6, PSMD6-AS2, OR2L5, OR2L1P, PER1, PRICKLE2-AS3, PRICKLE2-AS2, AURKB, PRICKLE2-AS1, LINC00994, KDM6B, NAA38, CYB5D1, TMEM88, RPL29P2, TEKT1, CHRNB1, SPEM1, SPEM2, TMEM102, FGF11, OR1C1, MPRIP,
HES7, MIR4314, ALOX12B, OR2G6, GUCY2D, ALOXE3, PFAS, EFNB3, ZNF385A, ITGA5, GPR84, GTSF1, TFB2M, ZBTB4, ATPAF2, CNST, DRG2, OR6C6, OR6C74, OR10A7, MYO15A, TMEM95, LINC00324, TRIM58, CTC1,
OR2L3, ZNF287, ZNF624, MIR33B, SREBF1, SMCR5, C3orf49, THOC7, DRC3, PRICKLE2, MIR1288, UBB, CENPV, ALOX15B, WRAP53, OR2T1, TOM1L2, MUCL1, GLYCAM1, DCD, NCKAP1L, LACRT, PDE1B, PPP1R1A, SENP3-EIF4A1,
EIF4A1, SNORA67, SNORA48, SNORD10, SENP3, KCTD11, MGC12916, CDRT15, OR2M4, OR2M2, OR2M3, OR2T12, OR2T33, PIGL, SNORD49B, TRPV2, SNORD65, SNORD49A, SNHG29, MEIS3P1, NT5M, GPR12, POTEG, OR10P1, OR2M7,
OR14C36, OR2T6, N4BP2L1, NEUROD4, OR6C1, HSPH1, GID4, FAM27C, CD68, MPDU1, ZAR1L, CEP15, FEZF2, SHISA2, SYNPR-AS1, POU1F1, CHMP2B, MIR4795, LRRC75A, ZSWIM7, TBC1D26, CDRT15P2, ADORA2B, POLR1D, KCNJ18,
OR2T4, RNU6-78P, TESPA1, LYPD8, CCDC144NL, KCNJ12, RNF6, MTIF3, GTF3A, TPTE2P6, RASL11A, RPL21, SNORD102, SNORA27, CCNA1, SERTM1, STARD13-AS, MEDAG, PTPRG-AS1, MIR4731, HTR1F, RFXAP, EXOSC8, ALG5, TTC19,
MICOS10P1, N4BP2L2-IT2, NCOR1, CPAP, CCDC144A, GSX1, RPL26, RNF222, LINC00423, SOX15, VGLL3, MAB21L1, C1QTNF9, KRABD2, LOC100128288, SPDYE4, CCDC42, CDK8, CDRT7, OR14I1, CDRT15P1, MTMR6, USP12, COX10, NUP58,
RFC3, RNF17, CCDC169, HS3ST3B1, PABPC3, LINC00698, LINC00398

Gene set: NCIH1792
disease: adenocarcinoma (lung primary) (Cell Line Ontology, CLO_0008019)
